microRNA set: positive regulation of establishment or maintenance of cell polarity regulating cell shape (GO:2000771)
Species: Mus musculus
Database: miEAA, GO Annotations indirect mature

microRNAs (8):
mmu-miR-10a-5p, mmu-miR-10b-5p, mmu-miR-1955-5p, mmu-miR-290a-5p, mmu-miR-292a-5p, mmu-miR-3090-3p, mmu-miR-339-5p, mmu-miR-504-5p
